Pathway: Purine Metabolism
Species: Mus musculus
Database: PathWhiz, Enrichment Map gene sets
Identifier: PW000052
Note: members projected from human orthologs

Genes (37):
Gmps Gucy1a2 Adsl Nt5c2 Gart Rrm1 Rrm2 Entpd8 Ppat Ada Prps1l1 Entpd5 Txn1 Ampd1 Gmpr Atad1 Guk1 Nudt2 Dguok Itpa Ak1 Impdh1 Nme6 Pfas Nudt5
Gda Pde4d Atic Aprt Paics Adcy2 Hprt1 Xdh Adss2 Pde10a Pnp Gucy1b1
